P6.ppp
Caenorhabditis elegans, Alliance of Genome Resources curated wild-type expression

post-embryonic cell of pedigree P6.ppp

Identifier: WBbt:0007260
Parent terms: is a post-embryonic cell

Genes expressed here (31):
- alx-1 (Apoptosis-linked gene 2-interacting protein X 1): (Nematoda Life Stage, in situ reporter) PMID:16236769
- apx-1 (Anterior pharynx in excess protein 1;Delta-like protein;EGF-like domain-containing protein): (Nematoda Life Stage, in situ reporter) PMID:14960273
- cdf-1 (Cation diffusion facilitator family protein 1;Zinc transporter 1): (Nematoda Life Stage, in situ reporter) PMID:12015965
- cki-2 (Cyclin-dependent kinase inhibitor domain-containing protein): (Nematoda Life Stage, in situ reporter) PMID:19597327
- cwn-2 (Protein Wnt-2): (Nematoda Life Stage, in situ reporter) PMID:16930586
- daf-12 (Nuclear hormone receptor HR3;Nuclear hormone receptor family member daf-12): (Nematoda Life Stage, in situ reporter) PMID:10859169
- ddb-1 (DNA damage-binding protein 1): (Nematoda Life Stage, in situ reporter) PMID:17145765
- dre-1 (F-box domain-containing protein;F-box protein dre-1): (Nematoda Life Stage, in situ reporter) PMID:17336909
- dsl-1 (Delta-like protein dsl-1): (Nematoda Life Stage, in situ reporter) PMID:14960273
- ect-2 (Protein ECT2): (Nematoda Life Stage, in situ reporter) PMID:16170304
- egl-17 (uncharacterized protein): (Nematoda Life Stage, in situ reporter) PMID:14752159; (Nematoda Life Stage, in situ reporter) PMID:12710960
- egl-18 (Putative transcription factor egl-18): (Nematoda Life Stage, in situ reporter) PMID:14975731; (Nematoda Life Stage, in situ reporter) PMID:12399309
- egl-20 (Protein Wnt): (Nematoda Life Stage, in situ reporter) PMID:16930586
- eor-1 (C2H2-type domain-containing protein;Zinc finger protein): (Nematoda Life Stage, in situ reporter) PMID:12130541
- eor-2 (EOR-2): (Nematoda Life Stage, in situ reporter) PMID:12130541
- eps-8 (SAM domain-containing protein;SH3 domain-containing protein): (Nematoda Life Stage, immunohistochemistry) PMID:16688213; (Nematoda Life Stage, in situ reporter) PMID:16688213
- hst-2 (Heparan sulfate 2-O-sulfotransferase hst-2): (Nematoda Life Stage, in situ reporter) PMID:15671174
- lag-2 (Protein lag-2): (Nematoda Life Stage, in situ reporter) PMID:21596897; (Nematoda Life Stage, in situ reporter) PMID:14960273
- let-765 (Protein strawberry notch homolog): (Nematoda Life Stage, in situ reporter) PMID:20230814
- lin-17 (Frizzled-4): (Nematoda Life Stage, in situ reporter) PMID:8804313
- lin-25 (Protein lin-25): (Nematoda Life Stage, immunohistochemistry) PMID:9806929
- lin-36 (Protein lin-36): (Nematoda Life Stage, in situ reporter) PMID:10393123
- mir-84 (ncRNA): (Nematoda Life Stage, in situ reporter) PMID:15766527
- mom-2 (Protein mom-2): (Nematoda Life Stage, in situ reporter) PMID:16930586
- plx-1 (Sema domain-containing protein): (Nematoda Life Stage, in situ reporter) PMID:15936335; (Nematoda Life Stage, in situ reporter) PMID:11959816
- sel-2 (Putative neurobeachin homolog): (Nematoda Life Stage, in situ reporter) PMID:17215302
- smp-1 (Sema domain-containing protein;Semaphorin-1A): (Nematoda Life Stage, in situ reporter) PMID:15936335
- sur-2 (Mediator of RNA polymerase II transcription subunit 23): (Nematoda Life Stage, in situ reporter) PMID:7557379
- syg-2 (Nephrin;Synaptogenesis protein syg-2): (Nematoda Life Stage, in situ reporter) PMID:15035988
- vang-1 (Vang-like protein): (Nematoda Life Stage, in situ reporter) PMID:18724937
- ZK795.3 (Brix domain-containing protein ZK795.3): (Nematoda Life Stage, in situ reporter) PMID:15877817
